Set: actin filament bundle organization (GO:0061572)
Species: Saccharomyces cerevisiae
Database: YeastEnrichr library GO Biological Process 2018
Set type: genes annotated to a Gene Ontology biological process

Genes (20):
TEF2, TPM2, TEF1, TPM1, RHO2, ARF3, BIL1, SAC6, BNR1, YSC84, LSB1, RHO4, BUD6, SLM1, RHO3, RHO1, LSB3, SLM2, BNI1, ABP140
